Organism: Danio rerio
Source: Alliance of Genome Resources curated wild-type expression
Aspect: zebrafish anatomy

Genes expressed here (7):
- atic (5-aminoimidazole-4-carboxamide ribonucleotide formyltransferase/IMP cyclohydrolase): (Segmentation:20-25 somites, RNA in situ); (Segmentation:26+ somites, RNA in situ); 1 more
- pdgfra (platelet-derived growth factor receptor, alpha polypeptide): (Segmentation:14-19 somites, RNA in situ) PMID:18264099
- zic2b (zic family member 2 (odd-paired homolog, Drosophila) b): (Segmentation:14-19 somites, RNA in situ) PMID:33820883
- alx1 (ALX homeobox 1): (Segmentation:10-13 somites, RNA in situ) PMID:31312422
- tfap2a (transcription factor AP-2 alpha): (Segmentation:26+ somites, RNA in situ); (Pharyngula:Prim-5, RNA in situ); 1 more
- sox10 (SRY-box transcription factor 10): (Segmentation:20-25 somites, RNA in situ) PMID:25179866
- foxd3 (forkhead box D3): (Segmentation:20-25 somites, RNA in situ) PMID:25179866

Structure: neural crest midbrain
Neural crest that is part of the midbrain.
Identifier: ZFA:0000935
Synonyms: mesencephalic neural crest
Parent terms: is a cranial neural crest
